Drug targets in DrugBank (Homo sapiens), drug, status and target genes

Pemafibrate (status not stated): PPARA
Soybean oil (approved): PPARA
Stearic acid (approved, experimental): PPARA, PLA2G2D
(2S)-2-{3-[({[2-fluoro-4-(trifluoromethyl)phenyl]carbonyl}amino)methyl]-4-methoxybenzyl}butanoic acid (experimental): PPARD
2-({[3-(3,4-dihydroisoquinolin-2(1H)-ylsulfonyl)phenyl]carbonyl}amino)benzoic acid (experimental): PPARD
Heptyl glucoside (experimental): PPARD, FKBP1A
KD3010 (status not stated): PPARD
Seladelpar (approved): PPARD
cis-Vaccenic acid (experimental): PPARD
{4-[3-(4-acetyl-3-hydroxy-2-propylphenoxy)propoxy]phenoxy}acetic acid (experimental): PPARD
(2S)-2-(4-chlorophenoxy)-3-phenylpropanoic acid (experimental): PPARG
(2S)-2-(4-ethylphenoxy)-3-phenylpropanoic acid (experimental): PPARG
(2S)-2-(biphenyl-4-yloxy)-3-phenylpropanoic acid (experimental): PPARG
(2S)-2-ETHOXY-3-{4-[2-(10H-PHENOXAZIN-10-YL)ETHOXY]PHENYL}PROPANOIC ACID (experimental): PPARG
(2S)-3-(1-{[2-(2-CHLOROPHENYL)-5-METHYL-1,3-OXAZOL-4-YL]METHYL}-1H-INDOL-5-YL)-2-ETHOXYPROPANOIC ACID (experimental): PPARG, NCOA1
(4S,5E,7Z,10Z,13Z,16Z,19Z)-4-hydroxydocosa-5,7,10,13,16,19-hexaenoic acid (experimental): PPARG
(5E,14E)-11-oxoprosta-5,9,12,14-tetraen-1-oic acid (experimental): PPARG
(5R,6E,8Z,11Z,14Z,17Z)-5-hydroxyicosa-6,8,11,14,17-pentaenoic acid (experimental): PPARG
(8E,10S,12Z)-10-hydroxy-6-oxooctadeca-8,12-dienoic acid (experimental): PPARG
(8R,9Z,12Z)-8-hydroxy-6-oxooctadeca-9,12-dienoic acid (experimental): PPARG
(9Z,11E,13S)-13-hydroxyoctadeca-9,11-dienoic acid (experimental): PPARG
(S)-3-(4-(2-Carbazol-9-Yl-Ethoxy)-Phenyl)-2-Ethoxy-Propionic Acid (experimental): PPARG
2,4-thiazolidinedione (status not stated): PPARG
2-{5-[3-(6-BENZOYL-1-PROPYLNAPHTHALEN-2-YLOXY)PROPOXY]INDOL-1-YL}ETHANOIC ACID (experimental): PPARG
2-{5-[3-(7-PROPYL-3-TRIFLUOROMETHYLBENZO[D]ISOXAZOL-6-YLOXY)PROPOXY]INDOL-1-YL}ETHANOIC ACID (experimental): PPARG
3-(5-methoxy-1H-indol-3-yl)propanoic acid (experimental): PPARG
3-FLUORO-N-[1-(4-FLUOROPHENYL)-3-(2-THIENYL)-1H-PYRAZOL-5-YL]BENZENESULFONAMIDE (experimental): PPARG
3-[5-(2-nitropent-1-en-1-yl)furan-2-yl]benzoic acid (experimental): PPARG
9(S)-HODE (experimental): PPARG
AMG-131 (status not stated): PPARG
Aleglitazar (status not stated): PPARG, PPARA, NCOA1
Arhalofenate (status not stated): PPARG
Balaglitazone (status not stated): PPARG
Balsalazide (approved): PPARG, PTGS2, PTGS1, ALOX5
CLX-0921 (status not stated): PPARG
Capric acid (experimental): PPARG, GLTP, FURIN
Chiglitazar (status not stated): PPARG, PPARA
Ciglitazone (experimental): PPARG
Clinofibrate (experimental): PPARG, PPARA, PPARD
Darglitazone (experimental): PPARG
